gastrointestinal lymphoma
Caenorhabditis elegans, Alliance of Genome Resources disease annotations

Identifier: DOID:903
Parent terms: is a lymphoma; is a gastrointestinal system cancer
Evidence codes: IEA electronic annotation

Associated genes (1):
- set-16 (PHD-type domain-containing protein): marker via orthology, IEA based on KMT2D (Hsa)
